GO term: glutamine synthetase activity
Species: Dictyostelium discoideum
Database: Gene Ontology annotations
Description: Catalysis of the reaction: ATP + L-glutamate + NH4+ = ADP + H+ + L-glutamine + phosphate.
Identifier: GO:0004356
Synonyms: glutamate-ammonia ligase activity
Parent terms: is a ammonia ligase activity
Aspect: molecular function
Evidence codes: IEA electronic annotation

Genes annotated directly (3):
- glnA1 (glutamate-ammonia ligase): enables, IEA
- glnA2 (glutamine synthetase type I): enables, IEA
- glnA3 (glutamate-ammonia ligase): enables, IEA
